Interleukin-1 processing
Rattus norvegicus, Reactome, Enrichment Map gene sets

Identifier: R-RNO-448706.1
Note: members projected from human orthologs

Genes (8):
Casp1, Ctsg, Gsdmd, Il18, Il1a, Il1b, Nfkb2, Rela
